Compound: PD231103
Species: Homo sapiens
Database: Probes & Drugs

Targets (4):
- KMT2A (lysine methyltransferase 2A): biochemical pActivity 4.55
- LMNA (lamin A/C): biochemical pActivity 7.6
- MAPT (microtubule associated protein tau): biochemical pActivity 4.75
- MEN1 (menin 1): biochemical pActivity 4.55
